Organism: Caenorhabditis elegans
Source: WormEnrichr library GO Molecular Function 2018
Set type: genes annotated to a Gene Ontology molecular function

Genes (11):
hprt-1, pnp-1, R12E2.11, B0228.7, tgt-1, nprt-1, parp-2, upp-1, aprt-1, umps-1, parp-1

Gene list: transferase activity, transferring pentosyl groups (GO:0016763)
